GO term: nose development
Species: Danio rerio
Database: Gene Ontology annotations
Description: The process whose specific outcome is the progression of the nose over time, from its formation to the mature structure. The nose is the specialized structure of the face that serves as the organ of the sense of smell and as part of the respiratory system. Includes the nasi externus (external nose) and cavitas nasi (nasal cavity).
Identifier: GO:0043584
Synonyms: nasus development
Parent terms: is a sensory organ development; part of respiratory system development
Child terms with annotated genes: olfactory placode formation (3)
Aspect: biological process
Evidence codes: IMP mutant phenotype

Genes annotated directly (1):
- kif3b (kinesin family member 3B): acts upstream of or within, IMP PMID:22308397

Further genes annotated to more specific terms (3):
- axin1 (axin 1)
- dlx3b (distal-less homeobox 3b)
- dlx4b (distal-less homeobox 4b)
